# ZSCAN4 (zinc finger and SCAN domain containing 4)

Organism: Homo sapiens
Source: ChEA3, GTEx co-expression library
Content: the 300 genes whose expression follows the factor's most closely across GTEx samples

Co-expressed genes (300):
POU2F3, KRT77, LYPD6B, GATA3, SPTSSB, TLCD3A, EDDM13, TNFRSF19, WFDC5, ZNF273, IL20RA, SMAD5-AS1, PLA2G4F, VANGL2, ADGRF2P, LINC00640, GJB4, ACVR2A, WNT3, DEGS1, KLC3, AADACL2, CCL27, IRF6, EXPH5,
RDH13, TFAP2A, PPP1R13L, HS3ST6, KLF4, ARHGEF19, OVCH2, IRX3, BPIFC, LGALSL, TP63, LIPK, TGM5, KRT1, CDX4, KCNK7, PARD6G, LGALS7, DMKN, LY6G6C, KRTDAP, SDR42E1, COL17A1, TINCR, LIPM,
COL7A1, LINC02067, UGT3A2, VPS36, CASZ1, LINC02247, C3orf52, TUFT1, ADGRF4, TMEM45A, ACAD9, NKPD1, PSAPL1, THEM5, ZNF440, CAMSAP3, NIPAL4, CD207, KRT80, SERPINA12, SLC39A2, PPP1R14C, RDH12, FOXQ1, GJB3,
LAMB4, GAL3ST4, FOXN1, KRT10, CTNNBIP1, SERPINB7, ACER1, DSC1, CD1A, WNT16, PERP, DLX5, ANKRD35, ATP6V1C2, POF1B, OR5P2, LINC01805, ETV3, CDHR1, LINC01254, DSC3, SDR9C7, NECTIN4, LRP4-AS1, ABCA12,
LINC01550, TFAP2C, TNS4, CDC42BPG, CLDN1, CLEC2A, NR1D1, ALOXE3, LAMTOR4, SBSN, BNIPL, OR5P3, IL20RB, RNF39, IGFL3, GAN, KRT14, RORA, SACK1B, PLA2G4E, CAPNS2, DSG1, CXADR, CENPP, HES1,
EPHB3, JUP, ZNF750, DNMBP, ALOX12B, GRHL2, TET3, EEF2K, IL17RE, PNPLA1, BICD2, ARHGEF5, RNF227, DSP, IL37, KLRF2, DEGS2, PKP1, ADAM15, KRT23, IGFL2, SIK1, SPTLC3, EFNA3, RPLP1,
JAG2, HR, MST1R, SLC10A6, PLA2G2F, CASP14, WNT4, MAP3K1, LYPD5, CNOT2, STARD5, VAV3, TMPRSS13, SPPL3, AHNAK2, ZNF57, MLIP-IT1, RPS6KB2, TRIM29, HOXC13-AS, BLMH, CARD18, SYT8, TOP6BL, SERPINB5,
RAB40C, PGLYRP4, MAGI1-IT1, HOPX, RAPGEFL1, LRIT2, CYP4F22, OVOL2, NAB1, KPLCE, WEE1, CARD14, REEP4, CERS3, KLK5, LORICRIN, KLK7, IDE, LDB1, PLCH2, JMJD7, KLF3, PGAP2, IFFO2, IRX4,
FAM110A, WNT7B, MIR567, EDARADD, SEMA3F, CWH43, EGFR, KLF8, SACK1C, EFNA4, DLX3, MLANA, ACVR1B, EGLN3, MYCL, UNC93A, CALML5, IRX2, GJB5, PLA2G4E-AS1, LDAF1, ANKK1, FLG2, SDC1, IL36R,
ATP7A, EPHX3, SP6, LINC01527, ALS2CL, ELOVL4, PLA2G4B, NTF4, PROM2, CELSR1, MBTD1, TMEM254, XCR1, CYP27C1, SACK1F, ARID1B, KLF5, LRIG3, GSDMA, HNRNPA1P33, SERPINB12, GPNMB, PPFIBP2, GPR87, HLA-DQB2,
INKA1, APCDD1, ZNF211, IRX5, ATAD2B, LINC02518, DCT, LINC00885, RARG, XKRX, TRIM35, SPINT1-AS1, TANC1, MGME1, PRKY, CDSN, KDF1, MIDEAS, TRPM1, OSBPL2, NIPAL2, SACK1G, HELT, GPRIN2, PGLYRP3,
CBLC, SLC46A2, PLEKHN1, NOP53, KREMEN2, FHDC1, KLK11, PCGF3, TYR, ANO9, ELL3, IGSF3, SPINT3, TMPRSS7, STK24, SSH3, LARGE2, F2RL1, RASSF10, ACBD3-AS1, TCHP, ASPRV1, ABHD12B, SLC35F2, ESRP1
